tRNA N1-guanine methylation
Macaca mulatta, Gene Ontology annotations

The process whereby a guanine in tRNA is methylated at position N1 of the guanine.

Identifier: GO:0002939
Parent terms: is a tRNA methylation
Aspect: biological process
Evidence codes: IBA biological aspect of ancestor; IEA electronic annotation

Genes annotated directly (3):
- TRMT10A (tRNA methyltransferase 10A): involved in, IEA; IBA
- TRMT10B (tRNA methyltransferase 10B): involved in, IBA
- TRMT5 (tRNA methyltransferase 5): involved in, IBA
